GO term: alpha-catenin binding
Species: Bos taurus
Database: Gene Ontology annotations
Description: Binding to catenin complex alpha subunit.
Identifier: GO:0045294
Parent terms: is a protein binding
Aspect: molecular function
Evidence codes: IBA biological aspect of ancestor; IEA electronic annotation

Genes annotated directly (2):
- CTNNB1 (catenin beta 1): enables, IBA
- JUP (junction plakoglobin): enables, IBA; IEA

Genes annotated directly: enables, IEA (4):
- AJUBA (ajuba LIM protein)
- CDH26 (cadherin 26)
- NUMB (NUMB endocytic adaptor protein)
- PTPRT (protein tyrosine phosphatase receptor type T)
